Phenotype: Cognitive regression
Species: Homo sapiens
Database: Human Phenotype Ontology gene annotations
Description: Loss of cognitive developmental skills, as manifested by loss of developmental cognitive milestones.
Identifier: HP:0034332
Parent terms: is a Developmental regression
Child terms with annotated genes: Loss of acquired spoken language (2)

Genes with this phenotype in their diseases (5):
- CAPRIN1 (cell cycle associated protein 1): neurodegeneration, childhood-onset, with cerebellar ataxia and cognitive decline (OMIM:620636, 1/1)
- EPRS1 (glutamyl-prolyl-tRNA synthetase 1): leukodystrophy, hypomyelinating, 15 (OMIM:617951, 4/4)
- MARK2 (microtubule affinity regulating kinase 2): autosomal dominant intellectual developmental disorder 76 (OMIM:621285, 8/21)
- SNAPC4 (small nuclear RNA activating complex polypeptide 4): neurodevelopmental disorder with motor regression, progressive spastic paraplegia, and oromotor dysfunction (OMIM:620515, 8/8)
- TTC19 (tetratricopeptide repeat domain 19): mitochondrial complex III deficiency nuclear type 2 (OMIM:615157, 1/4)

Further genes annotated to more specific terms (2):
- CNKSR2 (connector enhancer of kinase suppressor of Ras 2)
- MECP2 (methyl-CpG binding protein 2)
